Organism: Saccharomyces cerevisiae S288C
Source: Saccharomyces Genome Database phenotype annotations

Genes whose perturbation gives this phenotype (6):
- BAT1 (branched-chain-amino-acid transaminase BAT1): null, classical genetics, glucose (30%) PMID:32776205; reduction of function, classical genetics, glucose (30%) PMID:32776205
- ECM9 (Ecm9p): null, classical genetics, osmotic shock test, Strains were grown overnight in YPD supplemented with 0.5M sorbitol to induce osmotic response and t PMID:39415825
- OPI1 (transcriptional regulator OPI1): null, classical genetics PMID:19812714
- SDS23 (Sds23p): overexpression, classical genetics, YPD + glucose (30%) PMID:29931330
- SIP2 (Sip2p): overexpression, classical genetics, glucose (30%) PMID:32571355
- TIS11 (Tis11p): overexpression, classical genetics, YPD + glucose (30%) PMID:29931330

Further genes annotated to more specific terms (45):
- STE20 (mitogen-activated protein kinase kinase kinase kinase STE20)
- TRK2 (Trk2p)
- SCH9 (serine/threonine protein kinase SCH9)
- YDL204W-A (uncharacterized protein)
- BCK1 (mitogen-activated protein kinase kinase kinase BCK1)
- CDC42 (Rho family GTPase CDC42)
- SSK2 (mitogen-activated protein kinase kinase kinase SSK2)
- DOA4 (ubiquitin-specific protease DOA4)
- TRK1 (Trk1p)
- SLA1 (cytoskeletal protein-binding protein SLA1)
- LSP1 (lipid-binding protein LSP1)
- GCN4 (amino acid starvation-responsive transcription factor GCN4)
- MSN4 (stress-responsive transcriptional activator MSN4)
- CHD1 (chromatin-remodeling ATPase CHD1)
- YCR087C-A (uncharacterized protein)
- YMR253C (uncharacterized protein)
- PCP1 (rhomboid protease PCP1)
- SHO1 (osmosensor SHO1)
- NMD5 (Nmd5p)
- SPT8 (SAGA complex subunit SPT8)
- RPS27B (40S ribosomal protein eS27 RPS27B)
- STE11 (mitogen-activated protein kinase kinase kinase STE11)
- BIM1 (microtubule-binding protein BIM1)
- GAL11 (Gal11p)
- ADA2 (chromatin-binding transcription regulator ADA2)
- SPT3 (transcriptional regulator SPT3)
- BCY1 (cAMP-dependent protein kinase regulatory subunit BCY1)
- SLT2 (mitogen-activated serine/threonine-protein kinase SLT2)
- RPA49 (DNA-directed RNA polymerase I subunit RPA49)
- HFI1 (Hfi1p)
- NGG1 (histone acetyltransferase NGG1)
- MED2 (Med2p)
- SPT20 (Spt20p)
- YAF9 (YEATS domain-containing protein YAF9)
- CHO1 (CDP-diacylglycerol-serine O-phosphatidyltransferase)
- TAF14 (TATA-binding protein-associated factor TAF14)
- PIL1 (lipid-binding protein PIL1)
- SPT7 (SAGA histone acetyltransferase complex subunit SPT7)
- PBS2 (mitogen-activated protein kinase kinase PBS2)
- HOG1 (mitogen-activated protein kinase HOG1)
- YNL040C-A (uncharacterized protein)
- INO1 (inositol-3-phosphate synthase INO1)
- PGD1 (Pgd1p)
- SNF1 (AMP-activated serine/threonine-protein kinase catalytic subunit SNF1)
- TOR2 (phosphatidylinositol kinase-related protein kinase TOR2)

Phenotype: osmotic stress resistance: decreased
The level of resistance to high or low osmolarity.
Child terms with annotated genes: osmotic stress resistance: decreased (glucitol) (17); osmotic stress resistance: decreased (sodium chloride) (27); osmotic stress resistance: decreased (glycerol) (1); osmotic stress resistance: decreased (potassium chloride) (7); osmotic stress resistance: decreased (caesium chloride) (3); osmotic stress resistance: decreased (fructose) (1); osmotic stress resistance: decreased (glucose) (1); osmotic stress resistance: decreased (lithium chloride) (2)
